CANNABIDIVARIN
Homo sapiens, Probes & Drugs

Targets (19):
- TRPV1 (transient receptor potential cation channel subfamily V member 1): agonist; biochemical pActivity 5.22
- SLC6A2 (solute carrier family 6 member 2): cellular pActivity 5.58
- DAGLA (diacylglycerol lipase alpha): cellular pActivity 4.78
- CYP1A1 (cytochrome P450 family 1 subfamily A member 1): biochemical pActivity 6.51
- GPR6 (G protein-coupled receptor 6): cellular pActivity 5.62
- CYP2C19 (cytochrome P450 family 2 subfamily C member 19): biochemical pActivity 5.64
- CYP2B6 (cytochrome P450 family 2 subfamily B member 6): biochemical pActivity 5.51
- GPR55 (G protein-coupled receptor 55): cellular pActivity 6.4
- SLC6A3 (solute carrier family 6 member 3): cellular pActivity 5.52
- TRPV2 (transient receptor potential cation channel subfamily V member 2): agonist; biochemical pActivity 4.82
- OPRM1 (opioid receptor mu 1): cellular pActivity 5.72
- TRPV3 (transient receptor potential cation channel subfamily V member 3): biochemical pActivity 5.18
- TRPV4 (transient receptor potential cation channel subfamily V member 4): biochemical pActivity 5.8
- CNR1 (cannabinoid receptor 1): cellular pActivity 5.04
- CNR2 (cannabinoid receptor 2): biochemical pActivity 6.24; cellular pActivity 7.07
- TRPA1 (transient receptor potential cation channel subfamily A member 1): agonist; biochemical pActivity 6.14; cellular pActivity 6.38
- CYP2D6 (cytochrome P450 family 2 subfamily D member 6 (gene/pseudogene)): biochemical pActivity 5.12
- TRPM8 (transient receptor potential cation channel subfamily M member 8): biochemical pActivity 6.05; cellular pActivity 6.05
- NAAA (N-acylethanolamine acid amidase): cellular pActivity 4.14
